Organism: Mus musculus
Source: Enrichr library TRRUST Transcription Factors 2019
Set type: curated targets of a transcription factor
Resource: https://www.grnpedia.org/trrust/

Genes (21):
- Hey2 (hairy/enhancer-of-split related with YRPW motif 2)
- Pfkfb3 (6-phosphofructo-2-kinase/fructose-2,6-biphosphatase 3)
- Dll4 (delta like canonical Notch ligand 4)
- Ccn2 (cellular communication network factor 2)
- Bace1 (beta-site APP cleaving enzyme 1)
- Epo (erythropoietin)
- Crebbp (CREB binding protein)
- Myocd (myocardin)
- Snai1 (snail family zinc finger 1)
- Mt1 (metallothionein 1)
- Tuft1 (tuftelin 1)
- Hey1 (hairy/enhancer-of-split related with YRPW motif 1)
- Vegfa (vascular endothelial growth factor A)
- G6pc1 (glucose-6-phosphatase catalytic subunit 1)
- Hmox1 (heme oxygenase 1)
- Mdk (midkine)
- Fam162a (family with sequence similarity 162, member A)
- Cited2 (Cbp/p300-interacting transactivator, with Glu/Asp-rich carboxy-terminal domain, 2)
- Bsg (basigin)
- Serpine1 (serine (or cysteine) peptidase inhibitor, clade E, member 1)
- Ptgs2 (prostaglandin-endoperoxide synthase 2)

Gene set: HIF1A mouse
